Organism: Homo sapiens
Source: Gene Ontology annotations
Aspect: biological process
Evidence codes: IEA electronic annotation; IMP mutant phenotype; ISS sequence or structural similarity

Genes annotated directly (2):
- ABCD1 (ATP binding cassette subfamily D member 1): involved in, ISS; IEA
- LRRK2 (leucine rich repeat kinase 2): involved in, IMP PMID:22736029

Further genes annotated to more specific terms (14):
ADCY10, ALB, BCL2, BOK, DCN, FZD9, GOT1, IFI6, KDR, MLLT11, MYOC, PARP1, SRC, TSPO

GO term: regulation of mitochondrial depolarization
Any process that modulates the frequency, rate or extent of the change in the membrane potential of the mitochondria from negative to positive.
Identifier: GO:0051900
Parent terms: is a regulation of membrane depolarization; is a regulation of mitochondrial membrane potential
Regulates: regulates mitochondrial depolarization
Child terms with annotated genes: positive regulation of mitochondrial depolarization (7); negative regulation of mitochondrial depolarization (7)
